Organism: Homo sapiens
Source: Harmonizome dataset GeneRIF Biological Term Annotations
Set type: biological term
Association: gene-biological term associations from literature-supported statements describing functions of genes
Measurement: association by literature curation

Genes (34):
- CYP2C19 (cytochrome P450 family 2 subfamily C member 19)
- ACADVL (acyl-CoA dehydrogenase very long chain)
- CYP11A1 (cytochrome P450 family 11 subfamily A member 1)
- CYP17A1 (cytochrome P450 family 17 subfamily A member 1)
- CYP2D6 (cytochrome P450 family 2 subfamily D member 6 (gene/pseudogene))
- HMOX1 (heme oxygenase 1)
- CPT2 (carnitine palmitoyltransferase 2)
- CYP2S1 (cytochrome P450 family 2 subfamily S member 1)
- CYP11B2 (cytochrome P450 family 11 subfamily B member 2)
- CYP1A1 (cytochrome P450 family 1 subfamily A member 1)
- RYR1 (ryanodine receptor 1)
- SHBG (sex hormone binding globulin)
- CYP1B1 (cytochrome P450 family 1 subfamily B member 1)
- CYP19A1 (cytochrome P450 family 19 subfamily A member 1)
- CYP4F2 (cytochrome P450 family 4 subfamily F member 2)
- CYP3A5 (cytochrome P450 family 3 subfamily A member 5)
- TRIM5 (tripartite motif containing 5)
- CYP3A4 (cytochrome P450 family 3 subfamily A member 4)
- AHR (aryl hydrocarbon receptor)
- AGTR1 (angiotensin II receptor type 1)
- XDH (xanthine dehydrogenase)
- CYP2C9 (cytochrome P450 family 2 subfamily C member 9)
- PGP (phosphoglycolate phosphatase)
- CYP4Z1 (cytochrome P450 family 4 subfamily Z member 1)
- CYP2E1 (cytochrome P450 family 2 subfamily E member 1)
- CYP2C8 (cytochrome P450 family 2 subfamily C member 8)
- CYP1A2 (cytochrome P450 family 1 subfamily A member 2)
- ACE (angiotensin I converting enzyme)
- NAT2 (N-acetyltransferase 2)
- FDX1 (ferredoxin 1)
- CYP2J2 (cytochrome P450 family 2 subfamily J member 2)
- CYP2B6 (cytochrome P450 family 2 subfamily B member 6)
- AGT (angiotensinogen)
- KLF11 (KLF transcription factor 11)

Gene set: cyp
